mitochondrial outer membrane (GO:0005741)
Drosophila melanogaster, FlyEnrichr library GO Cellular Component 2018

Set type: genes annotated to a Gene Ontology cellular component

Genes (25):
Porin2 fzo cn Baldspot CG16781 CG5662 Buffy porin CG11498 CG10761 zuc CG17991 Fis1 Debcl BNIP3 rpr spoon Spag1 Marf CG9393 Mgstl CG9855 Tspo mino CG8004
